Relations of Homo sapiens DCLK1 in MSigDB transcription factor motif sets, through Pathway Commons

DCLK1 has its expression controlled by BACH2; E2F1; IRF1; JUN; NF1; POU2F1; REL; RELA; SP1; ZBTB14; ZEB1.